# mCRD-mediated mRNA stability complex

Organism: Gallus gallus
Source: Gene Ontology annotations
Aspect: cellular component
Evidence codes: IBA biological aspect of ancestor; IEA electronic annotation

A protein complex that binds to, and promotes stabilization of, mRNA molecules containing the major coding region instability determinant (mCRD) by bridging the mCRD domain and the poly(A) tail of the mRNA. In human, it consists of CSDE1, HNRPD, PABPC1, PAIP1 and SYNCRIP.

Genes annotated directly (3):
- HNRNPD (heterogeneous nuclear ribonucleoprotein D): part of, IEA
- CSDE1 (cold shock domain containing E1): part of, IBA; IEA
- PAIP1 (poly(A) binding protein interacting protein 1): part of, IEA

Identifier: GO:0106002
Synonyms: major coding region determinant of instability-mediated mRNA stability complex; major coding region instability determinant-mediated mRNA stability complex; major coding region instability determinant-poly(A)-bridging complex; major coding-region determinant of instability - poly(A) tail-bridging complex; mCRD-poly(A)-bridging complex
Parent terms: is a protein-containing complex; part of cytosol
